# L-ornithine transaminase activity

Organism: Sus scrofa
Source: Gene Ontology annotations
Aspect: molecular function
Evidence codes: IBA biological aspect of ancestor; IEA electronic annotation

Catalysis of the reaction: a 2-oxocarboxylate + L-ornithine = L-glutamate 5-semialdehyde + an L-alpha-amino acid.

Genes annotated directly (2):
- OAT (ornithine aminotransferase): enables, IEA; IBA
- A0A287ACB9: enables, IEA; IBA

Identifier: GO:0004587
Synonyms: ornithine aminotransferase activity; ornithine-oxo-acid aminotransferase activity
Parent terms: is a transaminase activity
